# Gaucher disease type 1

Organism: Homo sapiens
Source: Orphanet rare diseases and associated genes

Gaucher disease type 1 is the chronic non-neurological form of Gaucher disease (GD) characterized by organomegaly, bone involvement and cytopenia.

Associated genes (2):
- GBA1 (glucosylceramidase beta 1): disease-causing germline mutation(s), PMID:20301446
- SCARB2 (scavenger receptor class B member 2): modifying germline mutation, PMID:21796727

Identifier: ORPHA:77259
Parent terms: is a Lysosomal disease with restrictive cardiomyopathy; is a Gaucher disease; is a Cerebral lipidosis with dementia; is a Rare disorder with progressive generalized retinal disorder as a major feature; is a Rare hereditary disease with avascular necrosis; is a Secondary interstitial lung disease in childhood and adulthood associated with a metabolic disease
